Phenotype: protein abnormally dispersed at shmoo tip
Species: Schizosaccharomyces pombe
Database: PomBase single-locus phenotype annotations
Description: A cell phenotype in which a protein that normally localizes to a compact region at the tip of a shmoo, or mating projection, is more dispersed than normal.
Identifier: FYPO:0006386
Synonyms: abnormally dispersed protein localization at shmoo tip; protein abnormally dispersed at mating projection tip
Parent terms: is a abnormal protein localization to shmoo tip

Genes whose perturbation gives this phenotype (2):
- fus1 (formin Fus1): fus1-N(1-730) (partial_amino_acid_deletion, Overexpression, microscopy) PMID:36202103; fus1delta(501-749) (partial_amino_acid_deletion, Not assayed or wild type, microscopy) PMID:36202103; fus1-N(1-792) (partial_amino_acid_deletion, Not assayed or wild type, microscopy) PMID:36202103; 7 more
- gap1 (GTPase-activating protein Gap1): gap1delta (deletion, microscopy) PMID:29453312
